LINC01805
Homo sapiens, Enrichr library lncHUB lncRNA Co-Expression

Set type: genes whose expression correlates most with the named gene across public RNA-seq samples
Resource: https://amp.pharm.mssm.edu/lnchub/

Genes (100):
- ABCC4 (ATP binding cassette subfamily C member 4 (PEL blood group))
- ABHD12B (abhydrolase domain containing 12B)
- ABHD2 (abhydrolase domain containing 2, acylglycerol lipase)
- AMBN (ameloblastin)
- ANO7 (anoctamin 7)
- APCDD1 (APC down-regulated 1)
- ASCL5 (achaete-scute family bHLH transcription factor 5)
- ASPSCR1 (ASPSCR1 tether for SLC2A4, UBX domain containing)
- ATP2C1 (ATPase secretory pathway Ca2+ transporting 1)
- BAIAP2 (BAR/IMD domain containing adaptor protein 2)
- BBS4 (Bardet-Biedl syndrome 4)
- BEND4 (BEN domain containing 4)
- BMP4 (bone morphogenetic protein 4)
- BSX (brain specific homeobox)
- C1QTNF9B (C1q and TNF related 9B)
- C6orf15 (chromosome 6 open reading frame 15)
- CAB39L (calcium binding protein 39 like)
- CAMKK2 (calcium/calmodulin dependent protein kinase kinase 2)
- CDK19 (cyclin dependent kinase 19)
- CHRM1 (cholinergic receptor muscarinic 1)
- CHRNA2 (cholinergic receptor nicotinic alpha 2 subunit)
- CPNE4 (copine 4)
- CST1 (cystatin SN)
- CWH43 (cell wall biogenesis 43 C-terminal homolog)
- DLX3 (distal-less homeobox 3)
- DMXL1 (Dmx like 1)
- ENDOU (endonuclease, poly(U) specific)
- ENTPD5 (ectonucleoside triphosphate diphosphohydrolase 5)
- ENTPD8 (ectonucleoside triphosphate diphosphohydrolase 8)
- ERVMER34-1 (endogenous retrovirus group MER34 member 1, envelope)
- FAM3B (FAM3 metabolism regulating signaling molecule B)
- FGF20 (fibroblast growth factor 20)
- FGF3 (fibroblast growth factor 3)
- FRMPD1 (FERM and PDZ domain containing 1)
- FZD10 (frizzled class receptor 10)
- GPR50 (G protein-coupled receptor 50)
- HOXB13 (homeobox B13)
- IQCH (IQ motif containing H)
- KLK3 (kallikrein related peptidase 3)
- KLK4 (kallikrein related peptidase 4)
- KREMEN1 (kringle containing transmembrane protein 1)
- KRT28 (keratin 28)
- KRT31 (keratin 31)
- LGALSL (galectin like)
- LY6G6C (lymphocyte antigen 6 family member G6C)
- LY6G6E (lymphocyte antigen 6 family member G6E (pseudogene))
- LYZL2 (lysozyme like 2)
- MALT1 (MALT1 paracaspase)
- MIOS (meiosis regulator for oocyte development)
- MIPEP (mitochondrial intermediate peptidase)
- MT4 (metallothionein 4)
- MYH7B (myosin heavy chain 7B)
- NAAA (N-acylethanolamine acid amidase)
- NCAPD3 (non-SMC condensin II complex subunit D3)
- NKD1 (NKD inhibitor of Wnt signaling pathway 1)
- NKX3-1 (NK3 homeobox 1)
- NWD1 (NACHT and WD repeat domain containing 1)
- OTOP1 (otopetrin 1)
- PABPC1L2A (poly(A) binding protein cytoplasmic 1 like 2A)
- PABPC1L2B (poly(A) binding protein cytoplasmic 1 like 2B)
- PDLIM5 (PDZ and LIM domain 5)
- PHLDB3 (pleckstrin homology like domain family B member 3)
- PKD1L3 (polycystin 1 like 3, transient receptor potential channel interacting)
- PLA2G4D (phospholipase A2 group IVD)
- POTEG (POTE ankyrin domain family member G)
- POTEH (POTE ankyrin domain family member H)
- POTEM (POTE ankyrin domain family member M)
- PPP3CA (protein phosphatase 3 catalytic subunit alpha)
- PRAC2 (PRAC2 small nuclear protein)
- RAB3B (RAB3B, member RAS oncogene family)
- RASL11B (RAS like family 11 member B)
- RCAN3 (regulator of calcineurin 3)
- RDH11 (retinol dehydrogenase 11)
- RWDD2A (RWD domain containing 2A)
- SERINC5 (serine incorporator 5)
- SGPL1 (sphingosine-1-phosphate lyase 1)
- SIM2 (SIM bHLH transcription factor 2)
- SLC1A5 (solute carrier family 1 member 5)
- SLC2A12 (solute carrier family 2 member 12)
- SLC30A4 (solute carrier family 30 member 4)
- SLC45A3 (solute carrier family 45 member 3)
- SP5 (Sp5 transcription factor)
- SPDEF (SAM pointed domain containing ETS transcription factor)
- SSTR4 (somatostatin receptor 4)
- STEAP1 (STEAP family member 1)
- STEAP2 (STEAP2 metalloreductase)
- SULT2B1 (sulfotransferase family 2B member 1)
- TBPL1 (TATA-box binding protein like 1)
- TESK2 (testis associated actin remodelling kinase 2)
- TGM6 (transglutaminase 6)
- TMPRSS2 (transmembrane serine protease 2)
- TRIM36 (tripartite motif containing 36)
- TRPM4 (transient receptor potential cation channel subfamily M member 4)
- TRPM8 (transient receptor potential cation channel subfamily M member 8)
- TRPV6 (transient receptor potential cation channel subfamily V member 6)
- TUT7 (terminal uridylyl transferase 7)
- TXNDC16 (thioredoxin domain containing 16)
- VSIG8 (V-set and immunoglobulin domain containing 8)
- ZNF613 (zinc finger protein 613)
- ZNF761 (zinc finger protein 761)
